# negative regulation of cell-cell adhesion mediated by cadherin

Organism: Danio rerio
Source: Gene Ontology annotations
Aspect: biological process
Evidence codes: IBA biological aspect of ancestor

Any process that stops, prevents, or reduces the frequency, rate or extent of cell-cell adhesion mediated by cadherin.

Genes annotated directly (1):
- nexmifa (neurite extension and migration factor a): involved in, IBA

Identifier: GO:2000048
Parent terms: is a negative regulation of cell-cell adhesion; is a regulation of cell-cell adhesion mediated by cadherin
Regulates: negatively regulates cell-cell adhesion mediated by cadherin
